Organism: Homo sapiens
Source: DIANA-TarBase v9

Targets supported by HITS-CLIP (181):
PLEC THOC7 SGPP2 MLLT6 RTL8C TMEM276-ZFTRAF1 BCL11B ERGIC1 MCM4 UTP3 UNC5A CLSTN2 IFT54 HARS1 SLC20A2 DOCK5 ATXN7 PRKAR2B THBS1 GRB10 IGFBP7 POLR3E RAB14 PRPF8 MMP2
ZFTRAF1 ATXN2L ARHGDIA ZNF710 EGLN1 NAMPT SGK3 MAPK1IP1L RFX3 NR2E1 PAX6 DYNC1H1 PRRC2B PLXNA2 UTRN HNRNPL PJA2 HIVEP3 AC005726.1 ENSG00000250644 HNRNPM CCAR1 R3HDM1 XRN2 RAB5B
C1orf21 ZMIZ1 NGDN YOD1 JAZF1 MAP4K4 AKIRIN1 DDX10 JAK1 TUBA1B FNDC3B RPL11 RPP25 FGFR1 EEF2 SF3B2 PEBP1 CNRIP1 LRP1 MTRR ATPAF1 ENSG00000285708 SEC23A IPO9 FLNA
CSDE1 TCF4 SARAF LMO7 MARCHF8 H2BC21 NSD2 MEF2C INHBB ENSG00000287856 MACF1 C8orf44-SGK3 MT-CO1 ANKRD52 NKAPD1 EFEMP1 SEMA3F PTK7 ILF3 PPAN-P2RY11 SOX4 FN1 NUP98 EGFL7 CELF5
ITGA5 SYNPO2L LYSMD2 DST DAPK1 KIF2A MAML1 UBR5 DSP FLNB ASH2L BEX3 HEATR5B GAS7 BLTP1 FSTL3 ENTREP3 GPNMB DPYSL3 HDLBP CTBP2 MYL6 RSKR B3GALT2 SLC28A3
CRYAB EDF1 NCK1 ACO2 TGFBR2 IPO7 SPEN TTYH3 KCNQ3 HAS2 PGD RBM15B KDM6B EPAS1 SEC31A PIK3C3 H4C1 ZNF292 HSPA8 PPAN ATP2A2 CAPN13 THSD7A H2BC11 ADGRL2
NAPB ACYP2 PTPRO NUDCD3 PPP2R5A CISH SLC7A1 OXA1L HPS5 PLEKHM3 FBN2 FOXP1 TEAD1 ANP32A HK1 ENO1 SLC4A8 ENPP4 TLN1 CANX BBS4 ENAH LUZP1 AAMP SRCIN1
ACACA CLTC CTSD VCPIP1 VEZT PURB

Targets supported by HITS-CLIP, PAR-CLIP (2):
- TTN (titin)
- ELF1 (E74 like ETS transcription factor 1)

Targets supported by PAR-CLIP (16):
- ASXL3 (ASXL transcriptional regulator 3)
- CCND2 (cyclin D2)
- CCNG2 (cyclin G2)
- CDC50A (cell division cycle 50 P4-ATPase accessory subunit A)
- CPSF2 (cleavage and polyadenylation specific factor 2)
- DBN1 (drebrin 1)
- DDX6 (DEAD-box helicase 6)
- EWSR1 (EWS RNA binding protein 1)
- GRIK3 (glutamate ionotropic receptor kainate type subunit 3)
- HNRNPLL (heterogeneous nuclear ribonucleoprotein L like)
- HSPBAP1 (HSPB1 associated protein 1)
- OMA1 (OMA1 zinc metallopeptidase)
- PRPF39 (pre-mRNA processing factor 39)
- RABGAP1L (RAB GTPase activating protein 1 like)
- RFX7 (regulatory factor X7)
- USP51 (ubiquitin specific peptidase 51)

microRNA: hsa-miR-214-5p
